Organism: Drosophila melanogaster
Source: Alliance of Genome Resources curated wild-type expression

Genes expressed here (23):
- CG12592 (uncharacterized protein): (embryonic stage 13, RNA in situ); (embryonic stage 14, RNA in situ); 2 more
- CG13305 (uncharacterized protein): (embryonic stage 16, RNA in situ); (embryonic stage 13, RNA in situ); 2 more
- CG18599 (uncharacterized protein): (embryonic stage 16, RNA in situ); (embryonic stage 13, RNA in situ); 2 more
- CG33158 (uncharacterized protein): (embryonic stage 15, RNA in situ); (embryonic stage 14, RNA in situ); 2 more
- CycB (Cyclin B): (embryonic stage 15, RNA in situ); (embryonic stage 16, RNA in situ); 2 more
- dac (dachshund): (embryonic stage 14, immunohistochemistry) PMID:10821764; (embryonic stage 9, immunohistochemistry) PMID:10821764; 6 more
- ey (eyeless): (embryonic stage 15, RNA in situ); (embryonic stage 11, RNA in situ); 4 more
- fd59A (forkhead domain 59A): (embryonic stage 13, RNA in situ); (embryonic stage 16, RNA in situ); 2 more
- geminin (geminin): (embryonic stage 13, RNA in situ); (embryonic stage 16, RNA in situ); 2 more
- Hsp27 (Heat shock protein 27): (embryonic stage 11, RNA in situ); (embryonic stage 12, RNA in situ)
- Ipo9 (Importin 9): (embryonic stage 15, RNA in situ); (embryonic stage 14, RNA in situ); 2 more
- La (La autoantigen-like): (embryonic stage 13, RNA in situ); (embryonic stage 15, RNA in situ); 2 more
- Mcm5 (Minichromosome maintenance 5): (embryonic stage 14, RNA in situ); (embryonic stage 15, RNA in situ); 2 more
- moi (modigliani): (embryonic stage 14, RNA in situ); (embryonic stage 16, RNA in situ); 2 more
- mub (mushroom-body expressed): (embryonic stage 14, RNA in situ); (embryonic stage 16, RNA in situ); 2 more
- path (pathetic): (embryonic stage 15, RNA in situ); (embryonic stage 13, RNA in situ); 2 more
- Ran (Ran): (embryonic stage 14, RNA in situ); (embryonic stage 13, RNA in situ); 2 more
- Rcc1 (Regulator of chromosome condensation 1): (embryonic stage 15, RNA in situ); (embryonic stage 13, RNA in situ); 2 more
- Rrp1 (Recombination repair protein 1): (embryonic stage 14, RNA in situ); (embryonic stage 16, RNA in situ); 2 more
- Rx (Retinal Homeobox): (embryonic stage 8, immunohistochemistry) PMID:27455861
- Slbp (Stem-loop binding protein): (embryonic stage 14, RNA in situ); (embryonic stage 13, RNA in situ); 2 more
- Sox102F (Sox102F): (embryonic stage 15, RNA in situ); (embryonic stage 16, RNA in situ); 2 more
- Tgs1 (Trimethylguanosine synthase 1): (embryonic stage 16, RNA in situ); (embryonic stage 15, RNA in situ); 2 more

Structure: mushroom body primordium
Embryonic structure from which the mushroom body is derived. The development of the mushroom body proceeds as follows: axonogenesis of embryonic Kenyon cells starts late in embryonic stage 14. The axons from these cells extend towards the lateral protocerebral tract (LTP). During stage 16, a second set of Kenyon cell fibers form a second tract, closely apposed to the first. By late stage 16, both tracts extend anteriorly beyond the LTP to form the distal part of the peduncle. These tracts make a sharp medial turn close to the boundary with the deutocerebrum to form the medial lobe. By late stage 17 the vertical lobe has emerged as a collateral outgrowth from the point where these tracts bend. Finally, the calyx forms near to the end of embryogenesis.
Identifier: FBbt:00005508
Synonyms: embryonic central brain mushroom body
Parent terms: is a developing embryonic structure; is a primordium; is a anterior ectoderm derivative; part of central brain primordium; part of embryonic central brain
